Relations of Homo sapiens THOC5 in MSigDB transcription factor motif sets, through Pathway Commons

THOC5 has its expression controlled by FOXA2; FOXD3; HNF1A.